Phenotype: aerophagia
Species: Mus musculus
Database: Mouse Genome Informatics, Mammalian Phenotype annotations of single-gene genotypes
Description: excessive swallowing of air or gas
Identifier: MP:0010994
Synonyms: aerophagy; air swallowing
Parent terms: is a abnormal digestive system physiology

Genes whose perturbation gives this phenotype (4):
- Ano1 (anoctamin 1, calcium activated chloride channel): Ano1<tm1Bdh>/Ano1<tm1Bdh> PMID:18585372
- Dlx6 (distal-less homeobox 6): Dlx6<tm1Jlr>/Dlx6<tm1Jlr> PMID:18697905
- Sim2 (single-minded family bHLH transcription factor 2): Sim2<tm1Shmb>/Sim2<tm1Shmb> PMID:12203729
- Tshz1 (teashirt zinc finger family member 1): Tshz1<tm1Garr>/Tshz1<tm1Garr> PMID:24487590
